nalorphine
Mus musculus, DrugCentral

Targets (4):
- Sigmar1 (sigma non-opioid intracellular receptor 1): pIC50 7.23; gpcr
- Oprm1 (opioid receptor, mu 1): pIC50 7.23; gpcr
- Oprd1 (opioid receptor, delta 1): pIC50 7.23; gpcr
- Oprk1 (opioid receptor, kappa 1): pIC50 7.23; gpcr
